# 252003-65-9

Organism: Homo sapiens
Source: DSigDB
Evidence: kinase inhibitor profiling, Roche panel

Targets (3):
- SLK (STE20 like kinase): Ki 10.0 nM
- FGFR3 (fibroblast growth factor receptor 3): Ki 7.94328 nM
- KDR (kinase insert domain receptor): Ki 2.51189 nM
